# Seckel syndrome 9

Organism: Xenopus tropicalis
Source: Alliance of Genome Resources disease annotations
Evidence codes: IEA electronic annotation

A Seckel syndrome that has material basis in homozygous mutation in the TRAIP gene on chromosome 3p21.

Associated genes (1):
- traip (TRAF interacting protein): implicated via orthology, IEA based on TRAIP (Hsa), nopo (Dme)

Identifier: DOID:0070005
Synonyms: SCKL9
Parent terms: is a Seckel syndrome
